MP:0003544 abnormal vascular endothelial cell migration
Mus musculus, Enrichr library MGI Mammalian Phenotype 2017

Set type: genes associated with a phenotype

Genes (12):
Adamts7 Anxa1 Arhgef4 Atp2a2 Cd82 Dock1 Ecscr Fgf2 Hprt1 Otulin Plxnd1 Ptk2b
